# Pyelonephritis

Organism: Homo sapiens
Source: Harmonizome dataset DisGeNET Gene-Disease Associations
Set type: disease
Association: gene-disease associations curated from genetic association studies
Measurement: genetic association by data aggregation from genome-wide association and other genetic association studies

Genes (69):
ACP3, ADM, AMBP, APRT, AR, ASAP1, ASAP2, B2M, BMP7, BNC2, BSG, CAT, CBLIF, CCL2, CCL5, CFI, COX8A, CRP, CXCL1, CXCL12, CXCL2, CXCL8, CXCL9, CYB5A, DPEP1,
EBI3, EMP1, GATA6, GLI2, HOXA13, IL15, IL18R1, IL3, IL6, IRF3, KCTD1, LCN2, MFAP1, MMP9, MRPS30, MTPAP, PAPOLA, PAPOLG, PDAP1, PIM1, PRADC1, PROZ, PTX3, RBMS2, REG3A,
REG3G, RNASE7, SCNN1G, SELE, SERPINB2, SERPINE1, SFTPA1, SFTPA2, SFTPD, SLC25A3, SLC5A2, TIMP1, TLR1, TLR4, TLR5, TUSC2, UMOD, WDR26, XDH

Link: https://www.disgenet.org/browser/0/1/0/C0034186
